# SMAD9 (SMAD family member 9)

Organism: Homo sapiens
Source: RegNetwork

Targets (120):
- ABTB1 (ankyrin repeat and BTB domain containing 1)
- ACTB (actin beta)
- ACVR1 (activin A receptor type 1)
- AFF1 (ALF transcription elongation factor 1)
- AP2A1 (adaptor related protein complex 2 subunit alpha 1)
- ARHGAP9 (Rho GTPase activating protein 9)
- ARID1B (AT-rich interaction domain 1B)
- ARNT (aryl hydrocarbon receptor nuclear translocator)
- ASB2 (ankyrin repeat and SOCS box containing 2)
- ASH2L (ASH2 like, histone lysine methyltransferase complex subunit)
- BAZ1A (bromodomain adjacent to zinc finger domain 1A)
- BMPR1A (bone morphogenetic protein receptor type 1A)
- BMPR1B (bone morphogenetic protein receptor type 1B)
- BTG2 (BTG anti-proliferation factor 2)
- CEP135 (centrosomal protein 135)
- CHPF (chondroitin polymerizing factor)
- CLPB (ClpB family mitochondrial disaggregase)
- CPXM2 (carboxypeptidase X, M14 family member 2)
- CSH1 (chorionic somatomammotropin hormone 1)
- CTR9 (CTR9 component of Paf1/RNA polymerase II complex)
- CXXC5 (CXXC finger protein 5)
- CYP11A1 (cytochrome P450 family 11 subfamily A member 1)
- DIAPH3 (diaphanous related formin 3)
- DKK1 (dickkopf Wnt signaling pathway inhibitor 1)
- DNAJA3 (DnaJ heat shock protein family (Hsp40) member A3)
- DNAJC7 (DnaJ heat shock protein family (Hsp40) member C7)
- DST (dystonin)
- DSTN (destrin, actin depolymerizing factor)
- E4F1 (E4F transcription factor 1)
- EIF3C (eukaryotic translation initiation factor 3 subunit C)
- EIF3E (eukaryotic translation initiation factor 3 subunit E)
- EIF3F (eukaryotic translation initiation factor 3 subunit F)
- ERVV-1 (endogenous retrovirus group V member 1, envelope)
- EVC2 (EvC ciliary complex subunit 2)
- EXPH5 (exophilin 5)
- FLI1 (Fli-1 proto-oncogene, ETS transcription factor)
- FN1 (fibronectin 1)
- FTL (ferritin light chain)
- GRN (granulin precursor)
- HEY1 (hes related family bHLH transcription factor with YRPW motif 1)
- HEYL (hes related family bHLH transcription factor with YRPW motif like)
- HUWE1 (HECT, UBA and WWE domain containing E3 ubiquitin protein ligase 1)
- ID1 (inhibitor of DNA binding 1)
- ID2 (inhibitor of DNA binding 2)
- ID3 (inhibitor of DNA binding 3)
- ID4 (inhibitor of DNA binding 4)
- KDM6A (lysine demethylase 6A)
- KMT2D (lysine methyltransferase 2D)
- LEMD3 (LEM domain containing 3)
- LMO4 (LIM domain only 4)
- LNPEP (leucyl and cystinyl aminopeptidase)
- LRP5 (LDL receptor related protein 5)
- MACO1 (macoilin 1)
- MAN1A2 (mannosidase alpha class 1A member 2)
- MAN1C1 (mannosidase alpha class 1C member 1)
- MAN2B1 (mannosidase alpha class 2B member 1)
- MAPK1 (mitogen-activated protein kinase 1)
- MAPK3 (mitogen-activated protein kinase 3)
- MBD1 (methyl-CpG binding domain protein 1)
- MCM3AP (minichromosome maintenance complex component 3 associated protein)
- MGAT1 (alpha-1,3-mannosyl-glycoprotein 2-beta-N-acetylglucosaminyltransferase)
- MTMR10 (myotubularin related protein 10)
- MTMR11 (myotubularin related protein 11)
- NAGK (N-acetylglucosamine kinase)
- OTUB1 (OTU deubiquitinase, ubiquitin aldehyde binding 1)
- PABPC4 (poly(A) binding protein cytoplasmic 4)
- PAPPA (pappalysin 1)
- PELP1 (proline, glutamate and leucine rich protein 1)
- PHKA2 (phosphorylase kinase regulatory subunit alpha 2)
- PIR (pirin)
- PKP2 (plakophilin 2)
- PLEC (plectin)
- PNPLA2 (patatin like domain 2, triacylglycerol lipase)
- PPARD (peroxisome proliferator activated receptor delta)
- PPP2R5E (protein phosphatase 2 regulatory subunit B'epsilon)
- PSAP (prosaposin)
- PSMD8 (proteasome 26S subunit, non-ATPase 8)
- QARS
- RANBP9 (RAN binding protein 9)
- RFX1 (regulatory factor X1)
- RMND5A (required for meiotic nuclear division 5 homolog A)
- RNF123 (ring finger protein 123)
- RRBP1 (ribosome binding protein 1)
- RUBCN (rubicon autophagy regulator)
- SECISBP2 (SECIS binding protein 2)
- SF3B1 (splicing factor 3b subunit 1)
- SIL1 (SIL1 nucleotide exchange factor)
- SKIC3 (SKI3 subunit of superkiller complex)
- SMAD2 (SMAD family member 2)
- SMAD3 (SMAD family member 3)
- SMAD4 (SMAD family member 4)
- SMAD6 (SMAD family member 6)
- SMAD7 (SMAD family member 7)
- SMG1 (SMG1 nonsense mediated mRNA decay associated PI3K related kinase)
- SNRNP70 (small nuclear ribonucleoprotein U1 subunit 70)
- SPTBN1 (spectrin beta, non-erythrocytic 1)
- STAG1 (STAG1 cohesin complex component)
- SVEP1 (sushi, von Willebrand factor type A, EGF and pentraxin domain containing 1)
- TBCD (tubulin folding cofactor D)
- TERF1 (telomeric repeat binding factor 1)
- TINAGL1 (tubulointerstitial nephritis antigen like 1)
- TOB1 (transducer of ERBB2, 1)
- TRIM29 (tripartite motif containing 29)
- TRIP12 (thyroid hormone receptor interactor 12)
- TWNK (twinkle mtDNA helicase)
- UBA6 (ubiquitin like modifier activating enzyme 6)
- UBE3A (ubiquitin protein ligase E3A)
- UBQLN1 (ubiquilin 1)
- UBQLN4 (ubiquilin 4)
- UNC45A (unc-45 myosin chaperone A)
- VPS8 (VPS8 subunit of CORVET complex)
- XAB2 (XPA binding protein 2)
- YWHAQ (tyrosine 3-monooxygenase/tryptophan 5-monooxygenase activation protein theta)
- ZEB2 (zinc finger E-box binding homeobox 2)
- ZNF484 (zinc finger protein 484)
- ZNF557 (zinc finger protein 557)
- ZNF587 (zinc finger protein 587)
- ZNF592 (zinc finger protein 592)
- ZNF83 (zinc finger protein 83)
- ZSCAN4 (zinc finger and SCAN domain containing 4)
